GO term: triglyceride transport
Species: Canis lupus familiaris
Database: Gene Ontology annotations
Description: The directed movement of triglyceride into, out of or within a cell, or between cells, by means of some agent such as a transporter or pore. Triglycerides are important components of plant oils, animal fats and animal plasma lipoproteins.
Identifier: GO:0034197
Synonyms: triacylglycerol transport
Parent terms: is a acylglycerol transport
Aspect: biological process
Evidence codes: IEA electronic annotation

Genes annotated directly (3):
- MTTP (microsomal triglyceride transfer protein): involved in, IEA
- CD36 (CD36 molecule): involved in, IEA
- APOH (apolipoprotein H): involved in, IEA
